tRNA (guanine) methyltransferase activity
Aspergillus nidulans FGSC A4, Gene Ontology annotations

Catalysis of the reaction: S-adenosyl-L-methionine + guanosine in tRNA = S-adenosyl-L-homocysteine + tRNA containing methylguanine.

Identifier: GO:0016423
Synonyms: tRNA (guanosine) methyltransferase activity
Parent terms: is a tRNA methyltransferase activity; is a S-adenosylmethionine-dependent methyltransferase activity
Child terms with annotated genes: tRNA (guanine(46)-N7)-methyltransferase activity (1); tRNA (guanosine(9)-N1)-methyltransferase activity (1); tRNA (guanine(37)-N1)-methyltransferase activity (1); tRNA (guanosine(34)-2'-O-ribose)-methyltransferase activity (1); tRNA (guanine(10)-N2)-methyltransferase activity (2); tRNA (guanine(26)-N2)-dimethyltransferase activity (1)
Aspect: molecular function
Evidence codes: IEA electronic annotation

Genes annotated directly (2):
- ANIA_10450 (tRNA (guanine-N2-)-methyltransferase): enables, IEA
- ANIA_09406 (tRNA (guanine26-N2)-dimethyltransferase): enables, IEA

Further genes annotated to more specific terms (5):
- trm8 (tRNA (guanine46-N7)-methyltransferase)
- ANIA_10721 (RNA methylation protein TRM112)
- trm10 (tRNA (guanine(9)-N(1))-methyltransferase)
- trm5 (tRNA (guanine) methyltransferase)
- ANIA_01751 (tRNA methyltransferase TRM7)
